response to misfolded protein
Homo sapiens, Gene Ontology annotations

Any process that results in a change in state or activity of a cell or an organism (in terms of movement, secretion, enzyme production, gene expression, etc.) as a result of a misfolded protein stimulus.

Identifier: GO:0051788
Parent terms: is a response to topologically incorrect protein
Child terms with annotated genes: cellular response to misfolded protein (16)
Aspect: biological process
Evidence codes: IDA direct assay; IMP mutant phenotype

Genes annotated directly (3):
- CLU (clusterin): involved in, IDA PMID:19996109
- F12 (coagulation factor XII): involved in, IDA PMID:18725990
- HDAC6 (histone deacetylase 6): involved in, IMP PMID:14675537

Further genes annotated to more specific terms (16):
DNAJB14, STUB1, AKIRIN2, DNAJC18, DNAJB12, UBE2W, CAV1, RNF126, UBR5, KLHL15, CUL3, ATXN3, UFD1, VCP, UBR4, DERL1
